Brucella suis 1330: curated Gene Ontology annotations
Source: UniProt-GOA
Evidence codes: EXP inferred from experiment; IDA direct assay; IPI physical interaction; ISS sequence or structural similarity

cell outer membrane (cellular component, GO:0009279)
- btaF (Autotransporter adhesin BtaF): located in, ISS
- virB7 (Type IV secretion system outer membrane lipoprotein VirB7): located in, ISS
- btaE (Autotransporter adhesin BtaE): located in, ISS
- virB10 (Type IV secretion system protein VirB10): located in, ISS
- virB9 (Type IV secretion system protein VirB9): located in, ISS
- omp2b (Porin Omp2b): located in, ISS

cell surface (cellular component, GO:0009986)
- btaF: located in, EXP PMID:24236157
- btaE: located in, EXP PMID:23319562
- bmaC (Adhesin BmaC autotransporter): located in, EXP PMID:22321605

cytoplasm (cellular component, GO:0005737)
- eryH (L-erythrulose-1-phosphate isomerase): located in, ISS

extracellular region (cellular component, GO:0005576)
- virB2 (Type IV secretion system pilin protein VirB2): located in, ISS

outer membrane-bounded periplasmic space (cellular component, GO:0030288)
- htrA (Probable periplasmic serine endoprotease DegP-like): located in, ISS

periplasmic space (cellular component, GO:0042597)
- virB5 (Type IV secretion system protein VirB5): located in, ISS
- znuA (High-affinity zinc uptake system protein ZnuA): located in, ISS
- ugpB (sn-glycerol-3-phosphate-binding periplasmic protein UgpB): located in, ISS
- thiB (Thiamine-binding periplasmic protein): located in, ISS
- virB1 (Type IV secretion system protein VirB1): located in, ISS

pilus (cellular component, GO:0009289)
- virB5: located in, ISS
- virB2: located in, ISS

plasma membrane (cellular component, GO:0005886)
- ugpE (sn-glycerol-3-phosphate transport system permease protein UgpE): located in, ISS
- virB6 (Type IV secretion system protein VirB6): located in, EXP PMID:26071378
- virB11 (Type IV secretion system ATPase VirB11): located in, ISS
- cdsA (Phosphatidate cytidylyltransferase): located in, ISS
- virB3 (Type IV secretion system protein VirB3): located in, ISS
- virB10: located in, ISS
- virB4 (Type IV secretion system ATPase VirB4): located in, ISS
- thiP (Thiamine transport system permease protein ThiP): located in, ISS
- yajC (Sec translocon accessory complex subunit YajC): located in, ISS
- ugpA (sn-glycerol-3-phosphate transport system permease protein UgpA): located in, ISS
- virB2: located in, ISS

4-hydroxyproline epimerase activity (molecular function, GO:0047580)
- BR1792 (4-hydroxyproline 2-epimerase): enables, EXP PMID:24980702; enables, EXP PMID:17849014

ATP hydrolysis activity (molecular function, GO:0016887)
- virB11: enables, ISS
- virB4: enables, ISS

arginase activity (molecular function, GO:0004053)
- arcB (Arginase): enables, ISS

glycerol kinase activity (molecular function, GO:0004370)
- glpK (Glycerol kinase): enables, ISS

identical protein binding (molecular function, GO:0042802)
- virB8 (Type IV secretion system protein VirB8): enables, IPI with UniProtKB:Q7CEG3 PMID:16648257; enables, IPI with UniProtKB:Q7CEG3 PMID:19251859; enables, IPI with UniProtKB:Q7CEG3 PMID:21763312

ornithine cyclodeaminase activity (molecular function, GO:0008473)
- ocd (Ornithine cyclodeaminase): enables, ISS

phosphatidate cytidylyltransferase activity (molecular function, GO:0004605)
- cdsA: enables, ISS

protein binding (molecular function, GO:0005515)
- virB6: enables, IPI with UniProtKB:Q9RPX5 PMID:26071378
- virB10: enables, IPI with UniProtKB:Q7CEG3 PMID:16648257; enables, IPI with UniProtKB:Q7CEG3 PMID:21763312; enables, IPI with UniProtKB:Q7CEG3 PMID:26071378
- virB8: enables, IPI with UniProtKB:Q9RPX5 PMID:16648257; enables, IPI with UniProtKB:Q9RPX5 PMID:21763312; enables, IPI with UniProtKB:Q9RPX5 PMID:26071378

protein homodimerization activity (molecular function, GO:0042803)
- hemF (Oxygen-dependent coproporphyrinogen-III oxidase): enables, ISS

serine-type endopeptidase activity (molecular function, GO:0004252)
- htrA: enables, ISS

trans-L-3-hydroxyproline dehydratase activity (molecular function, GO:0050346)
- BR0337 (Trans-3-hydroxy-L-proline dehydratase): enables, IDA PMID:24980702

glycerol metabolic process (biological process, GO:0006071)
- glpK: involved in, ISS

symbiont-mediated suppression of host complement activation (biological process, GO:0042784)
- btaF: involved in, EXP PMID:24236157
